Organism: Homo sapiens
Source: miEAA, GO Annotations indirect mature

microRNAs (28):
- hsa-miR-367-5p
- hsa-miR-744-3p
- hsa-miR-524-5p
- hsa-miR-129-5p
- hsa-miR-431-5p
- hsa-miR-3972
- hsa-miR-5006-5p
- hsa-miR-6501-5p
- hsa-miR-1264
- hsa-miR-3135b
- hsa-miR-4423-5p
- hsa-miR-1202
- hsa-miR-520d-5p
- hsa-miR-3194-3p
- hsa-miR-4430
- hsa-miR-5691
- hsa-miR-1267
- hsa-miR-122-5p
- hsa-miR-143-5p
- hsa-miR-3672
- hsa-miR-504-3p
- hsa-miR-210-3p
- hsa-miR-6805-3p
- hsa-miR-5698
- hsa-miR-3652
- hsa-miR-6864-3p
- hsa-miR-4755-3p
- hsa-miR-8055

microRNA set: negative regulation of interleukin-2-mediated signaling pathway (GO:1902206)
